# PMC3644282-1471-2164-14-110-S3.xls-Contextual Gene Set TCGA-GBM-TFAP2C TFAP2C

Organism: Homo sapiens
Source: Enrichr library Rummagene transcription factors
Set type: gene sets mined from supplementary tables of open-access papers
Resource: https://rummagene.com/

Genes (145):
ABCC8, ACOX2, ADM2, AGL, ANAPC13, ANKRD44, AP4S1, APOA4, ARHGAP5, ARHGEF2, ARL5B, ATRN, B3GNT3, BCKDK, BRD3, BRD7, BRI3, C2CD4B, CABP5, CCDC51, CCT8L1P, CCT8L2, CD7, CDC25C, CENPA,
CENPN, CERS4, CGA, CILK1, CPEB3, CPN1, DCK, DDX50, DEDD, DEPDC7, DNMT3L, DPPA5, DRC10, EIF1AX, EIF1AY, ESRRB, EXOC5, FABP5, FABP5P3, FBXO8, FGF10, GABBR1, GALNS, GALNT13, GALR2,
GPR150, GPR87, GSTA1, GSTA2, GSTA3, GSTA5, HFE, HMG20B, HNRNPA1, HNRNPA1L2, HNRNPA1L3, HOXD1, IFT22, IL23R, INTS6L, JAK2, JCAD, KDM6B, KLK1, KLRB1, LHCGR, MAP2, MAP4K5, MEX3B, MKI67,
MPL, MRPL35, MRPL4, MSANTD3, MSL1, MUC16, NDOR1, NDUFA12, NECTIN1, NEK1, NIPA2, OAZ3, OR52D1, PAFAH1B3, PAK4, PANX1, PMAIP1, PMS1, PNPLA5, PPARG, PRC1, PROKR1, PSD4, PSMA6, PSMC5,
QRICH2, RAB25, RARS1, REN, RHOV, RMDN2, RNF26, RNF34, SCLY, SCRT1, SETX, SF3A1, SFSWAP, SH2B1, SLC12A7, SLC25A24, SLC39A3, SLC49A3, SMG1, SPIRE2, SRMS, TANGO6, TBCB, TMEM120A, TNFRSF10A,
TNFRSF10B, TNFRSF10C, TNFRSF10D, TOMM40, TRAPPC5, TRIM2, TSHR, U2AF1L4, UBQLN4, UFC1, USPL1, WDR53, WNT11, XRCC2, ZC3H18, ZGPAT, ZNF503, ZNF532, ZNF574, ZSWIM8

Study: PMC3644282
